GABA-Transaminase Deficiency
Rattus norvegicus, SMPDB, Enrichment Map gene sets

Identifier: SMP0000351
Note: members projected from human orthologs

Genes (9):
- Upb1 (beta-ureidopropionase 1)
- Aoc3 (amine oxidase, copper containing 3)
- Aldh6a1 (aldehyde dehydrogenase 6 family, member A1)
- Aldh2 (aldehyde dehydrogenase 2 family member)
- Gad1 (glutamate decarboxylase 1)
- Dpyd (dihydropyrimidine dehydrogenase)
- Cndp1 (carnosine dipeptidase 1)
- Dpys (dihydropyrimidinase)
- Abat (4-aminobutyrate aminotransferase)
